NEURODEVELOPMENTAL DISORDER WITH MICROCEPHALY AND STRUCTURAL BRAIN ANOMALIES
Homo sapiens, Rat Genome Database disease ontology annotations

Identifier: DOID:9006351
Synonyms: NEDMIBA
Parent terms: is a microcephaly; is a Neurodevelopmental Disorders
Evidence codes: IAGP association of genotype and phenotype

Genes annotated directly (1):
- DYNC1I2 (dynein cytoplasmic 1 intermediate chain 2): IAGP from ClinVar; IAGP from OMIM; IAGP from ClinVar PMID:25741868
